ATM pathway
Mus musculus, NCI-Nature Pathway Interaction Database, Enrichment Map gene sets

Note: members projected from human orthologs

Genes (33):
- Ywhab (tyrosine 3-monooxygenase/tryptophan 5-monooxygenase activation protein, beta polypeptide)
- Dclre1c (DNA cross-link repair 1C)
- Abraxas1 (BRCA1 A complex subunit)
- Ctbp1 (C-terminal binding protein 1)
- Smc3 (structural maintenance of chromosomes 3)
- Bid (BH3 interacting domain death agonist)
- Trim28 (tripartite motif-containing 28)
- Trp53bp1 (transformation related protein 53 binding protein 1)
- Mdc1 (mediator of DNA damage checkpoint 1)
- Xrcc4 (X-ray repair complementing 4)
- Rad50 (RAD50 double strand break repair protein)
- Smc1a (structural maintenance of chromosomes 1A)
- Mre11a (MRE11A homolog A, double strand break repair nuclease)
- Ube2n (ubiquitin-conjugating enzyme E2N)
- Rbbp8 (retinoblastoma binding protein 8, endonuclease)
- Chek2 (checkpoint kinase 2)
- Cdc25a (cell division cycle 25A)
- Rad17 (RAD17 checkpoint clamp loader component)
- Brca1 (breast cancer 1, early onset)
- Mdm2 (MDM2 proto-oncogene)
- Rad9a (RAD9 checkpoint clamp component A)
- Abl1 (Abl proto-oncogene 1, non-receptor tyrosine kinase)
- Nbn (nibrin)
- Kat5 (K(lysine) acetyltransferase 5)
- Top3a (topoisomerase (DNA) III alpha)
- Terf2 (telomeric repeat binding factor 2)
- Fancd2 (Fanconi anemia, complementation group D2)
- Cdc25c (cell division cycle 25C)
- Uimc1 (ubiquitin interaction motif containing 1)
- Atm (ataxia telangiectasia mutated)
- H2ax (H2A.X variant histone)
- Cop1 (COP1, E3 ubiquitin ligase)
- Blm (Bloom syndrome, RecQ like helicase)
